# positive regulation of extrinsic apoptotic signaling pathway

Organism: Canis lupus familiaris
Source: Gene Ontology annotations
Aspect: biological process
Evidence codes: IBA biological aspect of ancestor; IEA electronic annotation

Any process that activates or increases the frequency, rate or extent of extrinsic apoptotic signaling pathway.

Genes annotated directly: involved in, IBA; IEA (6):
A0A8I3QT53 BCL10 G0S2 LTA TNF TNFRSF12A

Genes annotated directly: involved in, IEA (13):
AGTR2 TRAF2 TNFSF10 DEDD2 CYLD AGT FADD BID CAV1 TLR4 RIPK1 PYCARD LTBR

Genes annotated directly: involved in, IBA (4):
BCL2L14, CD40LG, FASLG, TNFSF14

Further genes annotated to more specific terms (6):
THBS1 PMAIP1 ATF3 PPP2R1B SFRP1 INHBA

Identifier: GO:2001238
Synonyms: positive regulation of extrinsic apoptotic signalling pathway
Parent terms: is a positive regulation of apoptotic signaling pathway; is a regulation of extrinsic apoptotic signaling pathway
Regulates: positively regulates extrinsic apoptotic signaling pathway
Child terms with annotated genes: positive regulation of extrinsic apoptotic signaling pathway via death domain receptors (4); positive regulation of extrinsic apoptotic signaling pathway in absence of ligand (2)
